DLAT
Homo sapiens, miEAA, NPInter mature

microRNAs (13):
hsa-miR-10b-3p hsa-miR-1197 hsa-miR-185-3p hsa-miR-3119 hsa-miR-3158-3p hsa-miR-329-3p hsa-miR-362-3p hsa-miR-4306 hsa-miR-466 hsa-miR-589-3p hsa-miR-603 hsa-miR-615-3p hsa-miR-877-3p
